Nonnuclear Polymorphic Congenital Cataract
Homo sapiens, Harmonizome dataset DisGeNET Gene-Disease Associations

Link: https://www.disgenet.org/browser/0/1/0/C3888391
Set type: disease
Association: gene-disease associations curated from genetic association studies
Measurement: genetic association by data aggregation from genome-wide association and other genetic association studies

Genes (68):
MCPH1, SDHD, TGFB1I1, F2, STAT3, CRYGD, HIVEP3, SLC25A20, MAPK3, SDHB, SMAD2, CCL5, TNP1, ATF4, FN1, BAP1, MAGEA3, TP53, FOXM1, CAPN2, IFNG, DUSP1, SNAI2, PDGFRB, AREG,
ARID1A, CCK, SPP1, VHL, TGFBR1, ELOC, ACKR3, EGF, CNR1, CXCL10, NRAS, GLB1, TSPAN1, VEGFA, JAK1, MET, PIK3CA, CRYGA, CPT1A, WNT7B, CXCL12, MAPK14, MAX, MRC2, RET,
CXCR4, DDIT3, ACTA2, SDHC, TGFB1, KRAS, TRPV1, TNF, CRYGB, CCN1, PDK1, LGALS1, RB1, HDGF, PBRM1, IDH1, BCL2, HSP90AA1
